Organism: Saccharomyces cerevisiae S288C
Source: Alliance of Genome Resources disease annotations
Evidence codes: IEA electronic annotation

Associated genes (1):
- RPL30 (60S ribosomal protein eL30 RPL30): implicated via orthology, IEA based on RPL30 (Hsa)

Further genes annotated to more specific terms (1):
- BNA2 (dioxygenase BNA2)

Disease: herpes simplex
A viral infectious disease that results in formation of lesions, located in mouth, located in face, located in genitalia, or located in hands, has material basis in Human herpesvirus 1 (Simplexvirus humanalpha1) or 2 (Simplexvirus humanalpha2), which are transmitted by direct contact with an active lesion or body fluid of an infected person.
Identifier: DOID:8566
Synonyms: Herpesvirus hominis disease
Parent terms: is a Viral Skin Diseases; is a Herpesviridae Infections
Child terms with annotated genes: eczema herpeticum (1)
